limbic system development
Mus musculus, Gene Ontology annotations

The progression of the limbic system over time from its initial formation until its mature state. The limbic system is a collection of structures in the brain involved in emotion, motivation and emotional aspects of memory.

Identifier: GO:0021761
Parent terms: is a system development; is a animal gross anatomical part developmental process; part of forebrain development
Child terms with annotated genes: amygdala development (8); cingulate gyrus development (1); hippocampus development (108); mammillary body development (2); nucleus accumbens development (1); orbitofrontal cortex development (3); hypothalamus development (30)
Aspect: biological process
Evidence codes: IEP expression pattern; IMP mutant phenotype

Genes annotated directly (2):
- Cntnap2 (contactin associated protein-like 2): involved in, IEP PMID:18179895
- Tbx3 (T-box 3): acts upstream of or within, IMP (results in development of embryo) PMID:17473172

Further genes annotated to more specific terms (139):
- Aldh1a3 (aldehyde dehydrogenase family 1, subfamily A3)
- Srf (serum response factor)
- Fbxo41 (F-box protein 41)
- Foxb1 (forkhead box B1)
- Fxr2 (FMR1 autosomal homolog 2)
- Mkks (McKusick-Kaufman syndrome)
- Pomt2 (protein-O-mannosyltransferase 2)
- Fez1 (fasciculation and elongation protein zeta 1)
- Nf2 (neurofibromin 2)
- Bloc1s6 (biogenesis of lysosomal organelles complex-1, subunit 6, pallidin)
- Atg16l1 (autophagy related 16 like 1)
- Nhlh2 (nescient helix loop helix 2)
- Bbs1 (Bardet-Biedl syndrome 1)
- Bbs2 (Bardet-Biedl syndrome 2)
- Cdk5r2 (cyclin dependent kinase 5, regulatory subunit 2)
- Tmem108 (transmembrane protein 108)
- Xrn2 (5'-3' exoribonuclease 2)
- Kif14 (kinesin family member 14)
- Plxna1 (plexin A1)
- Fgfr2 (fibroblast growth factor receptor 2)
- Fbxw7as1 (F-box and WD-40 domain protein 7 antisense transcript 1)
- Eif2b5 (eukaryotic translation initiation factor 2B, subunit 5 epsilon)
- Caps2 (calcyphosphine 2)
- Rara (retinoic acid receptor, alpha)
- Epha5 (Eph receptor A5)
- Dlx1 (distal-less homeobox 1)
- Elp6 (elongator acetyltransferase complex subunit 6)
- Lypd6 (LY6/PLAUR domain containing 6)
- Sema3a (sema domain, immunoglobulin domain (Ig), short basic domain, secreted, (semaphorin) 3A)
- Tsc1 (TSC complex subunit 1)
- Fgf13 (fibroblast growth factor 13)
- Emx2 (empty spiracles homeobox 2)
- Prop1 (paired like homeodomain factor 1)
- Neurod6 (neurogenic differentiation 6)
- Htr5a (5-hydroxytryptamine (serotonin) receptor 5A)
- Rax (retina and anterior neural fold homeobox)
- Plxna3 (plexin A3)
- Sct (secretin)
- Dcx (doublecortin)
- Usp9x (ubiquitin specific peptidase 9, X chromosome)
- Xrcc1 (X-ray repair complementing 1)
- Pou3f2 (POU domain, class 3, transcription factor 2)
- Hdac2 (histone deacetylase 2)
- Drd1 (dopamine receptor D1)
- Kcnq2 (potassium voltage-gated channel, subfamily Q, member 2)
- Gsx1 (GS homeobox 1)
- Ppp1r9b (protein phosphatase 1, regulatory subunit 9B)
- Nr4a3 (nuclear receptor subfamily 4, group A, member 3)
- Nr2e1 (nuclear receptor subfamily 2, group E, member 1)
- Nrp1 (neuropilin 1)
- Cdk5r1 (cyclin dependent kinase 5, regulatory subunit 1)
- Dclk2 (doublecortin-like kinase 2)
- Bcas2 (BCAS2 pre-mRNA processing factor)
- Lmx1a (LIM homeobox transcription factor 1 alpha)
- Neurod1 (neurogenic differentiation 1)
- Rab3gap1 (RAB3 GTPase activating protein subunit 1)
- Lrp8 (low density lipoprotein receptor-related protein 8, apolipoprotein e receptor)
- Id4 (inhibitor of DNA binding 4)
- Pitx2 (paired-like homeodomain transcription factor 2)
- Abcc1 (ATP-binding cassette, sub-family C member 1)
- Vps13b (vacuolar protein sorting 13B)
- Kdm6b (KDM1 lysine (K)-specific demethylase 6B)
- Alk (anaplastic lymphoma kinase)
- Lef1 (lymphoid enhancer binding factor 1)
- Atp1a2 (ATPase, Na+/K+ transporting, alpha 2 polypeptide)
- Sema3e (sema domain, immunoglobulin domain (Ig), short basic domain, secreted, (semaphorin) 3E)
- Pten (phosphatase and tensin homolog)
- Large1 (LARGE xylosyl- and glucuronyltransferase 1)
- Gabrb3 (GABRB3, gamma-aminobutyric acid type A receptor subunit beta 3)
- Bax (BCL2-associated X protein)
- Csf1r (colony stimulating factor 1 receptor)
- Uba6 (ubiquitin-like modifier activating enzyme 6)
- Atat1 (alpha tubulin acetyltransferase 1)
- Zeb2 (zinc finger E-box binding homeobox 2)
- Fgfr1 (fibroblast growth factor receptor 1)
- Pianp (PILR alpha associated neural protein)
- Cfl1 (cofilin 1, non-muscle)
- Atp2b4 (ATPase, Ca++ transporting, plasma membrane 4)
- Srd5a2 (steroid 5 alpha-reductase 2)
- Prdm13 (PR domain containing 13)
- Dab1 (disabled 1)
- Hap1 (huntingtin-associated protein 1)
- Gli3 (GLI-Kruppel family member GLI3)
- Lhx5 (LIM homeobox protein 5)
- Kif3a (kinesin family member 3A)
- Mme (membrane metallo endopeptidase)
- Ywhae (tyrosine 3-monooxygenase/tryptophan 5-monooxygenase activation protein, epsilon polypeptide)
- Tsku (tsukushi, small leucine rich proteoglycan)
- Prox1 (prospero homeobox 1)
- Kcna1 (potassium voltage-gated channel, shaker-related subfamily, member 1)
- Fxr1 (FMR1 autosomal homolog 1)
- Kirrel3 (kirre like nephrin family adhesion molecule 3)
- Gsk3b (glycogen synthase kinase 3 beta)
- Pafah1b1 (platelet-activating factor acetylhydrolase, isoform 1b, subunit 1)
- Crh (corticotropin releasing hormone)
- Nkx2-1 (NK2 homeobox 1)
- Casp3 (caspase 3)
- Grin3a (glutamate receptor ionotropic, NMDA3A)
- Ubb (ubiquitin B)
- Wnt3a (WNT family member 3A)
- Nf1 (neurofibromin 1)
- Mdk (midkine)
- Hdac1 (histone deacetylase 1)
- Slc32a1 (solute carrier family 32 (GABA vesicular transporter), member 1)
- Zbtb18 (zinc finger and BTB domain containing 18)
- Nkx2-6 (NK2 homeobox 6)
- Reln (reelin)
- Bcan (brevican)
- Mfsd2a (MFSD2 lysolipid transporter A, lysophospholipid)
- Ogdh (oxoglutarate (alpha-ketoglutarate) dehydrogenase (lipoamide))
- Otp (orthopedia homeobox)
- Cdk5 (cyclin dependent kinase 5)
- Nfix (nuclear factor I/X)
- Zic1 (zinc finger protein of the cerebellum 1)
- Smo (smoothened, frizzled class receptor)
- Nefl (neurofilament, light polypeptide)
- Zic3 (zinc finger protein of the cerebellum 3)
- Scn2a (sodium channel, voltage-gated, type II, alpha)
- Tbr1 (T-box brain transcription factor 1)
- Nrp2 (neuropilin 2)
- Drd2 (dopamine receptor D2)
- Btg2 (BTG anti-proliferation factor 2)
- Ezh2 (enhancer of zeste 2 polycomb repressive complex 2 subunit)
- Fezf2 (Fez family zinc finger 2)
- Pak1 (p21 (RAC1) activated kinase 1)
- Ptprs (protein tyrosine phosphatase receptor type S)
- Trp73 (transformation related protein 73)
- Dlx2 (distal-less homeobox 2)
- Pomgnt1 (protein O-linked mannose beta 1,2-N-acetylglucosaminyltransferase)
- Bbs4 (Bardet-Biedl syndrome 4)
- Ncoa1 (nuclear receptor coactivator 1)
- Tuba1a (tubulin, alpha 1A)
- Uqcrq (ubiquinol-cytochrome c reductase, complex III subunit VII)
- Sox3 (SRY (sex determining region Y)-box 3)
- Ndnf (neuron-derived neurotrophic factor)
- Crkl (Crk like proto-oncogene, adaptor protein)
- Ctnnb1 (catenin beta 1)
- Sema6b (sema domain, transmembrane domain (TM), and cytoplasmic domain, (semaphorin) 6B)
- Crk (Crk proto-oncogene, adaptor protein)
